regulation of DNA-templated transcription
Sus scrofa, Gene Ontology annotations

Any process that modulates the frequency, rate or extent of cellular DNA-templated transcription.

Identifier: GO:0006355
Synonyms: regulation of cellular transcription, DNA-dependent; regulation of transcription, DNA-dependent; regulation of transcription, DNA-templated
Parent terms: is a regulation of gene expression; is a regulation of RNA biosynthetic process
Regulates: regulates DNA-templated transcription
Child terms with annotated genes: regulation of transcription by galactose (1); regulation of transcription by RNA polymerase I (30); regulation of transcription by RNA polymerase II (1885); regulation of transcription by RNA polymerase III (15); regulation of DNA-templated transcription elongation (57); negative regulation of DNA-templated transcription (862); positive regulation of DNA-templated transcription (1160); carbon catabolite regulation of transcription (4); regulation of transcription by glucose (4); regulation of lncRNA transcription (2); regulation of miRNA transcription (45); regulation of mitochondrial transcription (8); regulation of DNA-templated transcription initiation (44)
Aspect: biological process
Further genes annotated only to more specific terms: 1288
Evidence codes: IBA biological aspect of ancestor; IDA direct assay; IEA electronic annotation; ISS sequence or structural similarity

Genes annotated directly (8):
- ATP1B4 (ATPase Na+/K+ transporting family member beta 4): involved in, ISS; IBA; IEA
- LHX3 (LIM homeobox 3): involved in, IDA PMID:10195693; IEA
- MYC (MYC proto-oncogene, bHLH transcription factor): involved in, IEA; ISS
- PPARGC1A (PPARG coactivator 1 alpha): involved in, ISS; IEA
- SOX4 (SRY-box transcription factor 4): involved in, ISS; IEA
- SREBF1 (sterol regulatory element binding transcription factor 1): involved in, ISS
- STAT3 (signal transducer and activator of transcription 3): involved in, IEA; ISS
- WT1 (WT1 transcription factor): involved in, IEA; ISS

Genes annotated directly: involved in, IEA (1033):
A0A286ZK45, A0A286ZU60, A0A286ZU77, A0A286ZY63, A0A287A0S5, A0A287A468, A0A287AC28, A0A287ACV2, A0A287AGK9, A0A287ALJ8, A0A287AP59, A0A287AVR8, A0A287BG79, A0A287BI96, A0A287BSZ5, A0A4X1T9G5, A0A5G2QA61, A0A5G2QBJ8, A0A5G2QDM0, A0A5G2QFV4, A0A5G2QGE6, A0A5G2QH96, A0A5G2QHX7, A0A5G2QIC6, A0A5G2QK82,
A0A5G2QLC4, A0A5G2QM61, A0A5G2QRU4, A0A5G2QTQ5, A0A5G2QUA8, A0A5G2QX31, A0A5G2QZ84, A0A5G2R000, A0A5G2R0N0, A0A5G2R160, A0A5G2R2K6, A0A5G2R591, A0A5G2R9I0, A0A5G2RCB7, A0A5G2RD63, A0A5G2RE51, A0A5G2REV4, A0A8D0PET1, A0A8D1IGY0, A0A8D1JBW2, A0A8D1KH44, A0A8W4F6Q3, A0A8W4F752, A0A8W4FA24, A0A8W4FA44,
A0A8W4FA57, A0A8W4FAQ3, A0A8W4FAS3, A0A8W4FAZ2, A0A8W4FCY3, A0A8W4FE31, A0A8W4FF17, A0A8W4FFU4, A0A8W4FGJ9, A0A8W4FGS2, A0A8W4FH67, A0A8W4FHF0, A0A8W4FKA7, A0A8W4FM05, A0A8W4FM61, A0A8W4FMG0, A0A8W4FMN4, A0A8W4FPJ7, A0A8W4FQ06, A0A8W4FQR6, A0A8W4FRC8, ABCG4, ABT1, ACVR1B, AGO2,
AHDC1, AHR, AHRR, AIRE, ALX1, ALX3, ALX4, AR, ARID1A, ARID1B, ARID2, ARID3A, ARID3B, ARID3C, ARID4A, ARID4B, ARID5A, ARID5B, ARNT, ARNT2, ARX, ASXL1, ASXL2, ASXL3, ATF1,
ATF2, ATF3, ATF4, ATF5, ATF6, ATF6B, ATF7, ATOH7, ATXN1, ATXN1L, BACH1, BACH2, BARHL1, BARHL2, BARX1, BARX2, BATF, BATF2, BATF3, BHLHE40, BHLHE41, BMAL1, BMAL2, BMP2, BPTF,
BSX, CAMTA1, CAMTA2, CASZ1, CBFA2T2, CBFA2T3, CBFB, CDC5L, CDCA7, CDCA7L, CDX1, CDX2, CDX4, CEBPA, CEBPB, CEBPD, CEBPE, CEBPG, CELSR2, CFP, CHEK2, CIITA, CITED1, CITED2, CITED4,
CLOCK, CNOT2, CNOT3, CREB1, CREB3, CREB3L1, CREB3L2, CREB3L3, CREB3L4, CREB5, CREBBP, CREBL2, CREBRF, CREBZF, CREM, CRX, CTCF, CTCFL, CTR9, CUX1, CUX2, DBP, DBX1, DBX2, DDIT3,
DLX1, DLX2, DLX3, DLX4, DLX5, DLX6, DMBX1, DMRT1, DMRT2, DMRT3, DMRTA1, DMRTA2, DMRTC2, DMTF1, DNAJC2, DR1, DRGX, DVL1, DVL2, E2F1, E2F2, E2F3, E2F4, E2F5, E2F6,
E2F7, E2F8, EBF1, EBF2, EBF3, EBF4, EDF1, EFEMP1, EGR3, EHF, ELF1, ELF2, ELF3, ELF4, ELF5, ELK3, ELK4, ELOA, EMSY, EMX1, EMX2, EN1, EN2, ENG, EOMES,
EP300, EPAS1, ERC1, ERF, ERFL, ERG, ERN2, ESR1, ESR2, ESRRA, ESRRB, ESRRG, ETS1, ETS2, ETV1, ETV2, ETV3, ETV4, ETV5, ETV6, ETV7, EVX1, EVX2, EWSR1, F1RKN1,
F1RQ46, F1RWE6, F1S1P4, F1S2L9, FEV, FLI1, FOS, FOSB, FOSL1, FOSL2, FOXA1, FOXA2, FOXA3, FOXB1, FOXB2, FOXC1, FOXC2, FOXD1, FOXD2, FOXD3, FOXD4, FOXE1, FOXE3, FOXF1, FOXF2,
FOXG1, FOXH1, FOXI1, FOXI2, FOXI3, FOXJ1, FOXJ2, FOXJ3, FOXK1, FOXK2, FOXL1, FOXL2, FOXL3, FOXN1, FOXO1, FOXO3, FOXO4, FOXO6, FOXP1, FOXP2, FOXP3, FOXP4, FOXQ1, FOXR1, FOXR2,
FOXS1, FUBP1, FUS, FZD7, GABPA, GATA1, GATA2, GATA3, GATA4, GATA5, GATA6, GATAD1, GATAD2A, GATAD2B, GBX1, GBX2, GCM1, GCM2, GLI3, GSC, GSC2, GSX1, GSX2, GTF2E1, GTF2E2,
GTF2H3, GTF2I, GTF2IRD1, HBP1, HDAC10, HELT, HES1, HES2, HES4, HES5, HES6, HES7, HESX1, HEY1, HEY2, HEYL, HHEX, HIF1A, HIF3A, HINFP, HINT1, HIRA, HLF, HLX, HMX1,
HMX2, HMX3, HNF4A, HNF4G, HNRNPK, HOXA1, HOXA10, HOXA11, HOXA13, HOXA2, HOXA3, HOXA4, HOXA5, HOXA7, HOXA9, HOXB1, HOXB13, HOXB2, HOXB3, HOXB4, HOXB5, HOXB6, HOXB7, HOXB8, HOXB9,
HOXC10, HOXC11, HOXC12, HOXC13, HOXC4, HOXC5, HOXC6, HOXC8, HOXC9, HOXD1, HOXD10, HOXD11, HOXD12, HOXD13, HOXD3, HOXD4, HOXD8, HOXD9, HP1BP3, HSF1, HSF2, HSF4, HSF5, I3LDQ8, I3LH03,
I3LTP2, IKZF2, IKZF4, ING2, INO80, IRF1, IRF2, IRF3, IRF4, IRF5, IRF6, IRF7, IRF8, IRF9, IRX1, IRX2, IRX3, IRX4, IRX5, IRX6, ISL1, ISL2, ISX, JADE1, JARID2,
JDP2, JUN, JUNB, KAT2A, KAT2B, KAT5, KAT6A, KAT6B, KAT7, KAT8, KDM1A, KDM4A, KDM4B, KDM4C, KHSRP, KMT2A, KMT2B, KMT2C, KRABD3, L3MBTL1, L3MBTL2, L3MBTL3, LBH, LBX1, LHX1,
LHX2, LHX4, LHX5, LHX6, LHX8, LHX9, LIN52, LMX1A, LMX1B, LOC100152623, LOC100157664, LOC100157987, LOC100513362, LOC100513741, LOC100514110, LOC100514469, LOC100514656, LOC100515603, LOC100516085, LOC100516355, LOC100516615, LOC100517149, LOC100517161, LOC100517751, LOC100520720,
LOC100521069, LOC100521431, LOC100521785, LOC100525433, LOC100620532, LOC100620992, LOC100623035, LOC100623639, LOC100626048, LOC100627222, LOC100627241, LOC100627608, LOC100627632, LOC100627762, LOC100737823, LOC100737912, LOC100738906, LOC102158190, LOC102164547, LOC102167213, LOC102167351, LOC106504178, LOC106504195, LOC106508100, LOC110255212,
LOC110257872, LOC110257873, LOC110257891, LOC110257895, LOC110257904, LOC110257906, LOC110257907, LOC110259370, LOC110261286, LOC110261306, LOC110261309, LOC110261312, LOC110261313, LOC110261314, LOC110261320, LOC110261321, LRIF1, LRRFIP1, LRRFIP2, LYL1, MAF, MAFA, MAFB, MAFF, MAFG,
MAFK, MBIP, MBTD1, MEAF6, MED15, MED31, MEF2A, MEF2B, MEF2C, MEF2D, MEIS1, MEIS2, MEIS3, MEOX1, MEOX2, MGA, MIDEAS, MIER1, MIER2, MIER3, MITF, MIXL1, MKX, MLLT10, MLLT6,
MN1, MNX1, MORF4L1, MORF4L2, MRGBP, MSL3, MSX1, MSX2, MTA1, MTA2, MTA3, MTERF3, MYB, MYBBP1A, MYBL1, MYBL2, MYCL, MYCN, MYF5, MYF6, MYOD1, MYOG, MYRFL, MYSM1, MYT1,
MYT1L, NANOG, NCOA1, NCOA2, NCOA3, NCOR1, NCOR2, NELFE, NEUROD1, NEUROD2, NEUROD4, NEUROD6, NFAT5, NFATC1, NFATC2, NFATC3, NFATC4, NFE2, NFE2L1, NFE2L2, NFE2L3, NFIA, NFIB, NFIC, NFIX,
NFKB1, NFKB2, NFKBIZ, NFYA, NFYB, NIF3L1, NKX1-1, NKX1-2, NKX2-1, NKX2-2, NKX2-3, NKX2-4, NKX2-5, NKX2-6, NKX2-8, NKX3-1, NKX3-2, NKX6-1, NKX6-2, NKX6-3, NLK, NOTCH1, NOTCH2, NOTCH3, NOTCH4,
NPAS1, NPAS2, NPAS3, NR1D1, NR1D2, NR1H2, NR1H3, NR1H4, NR1I2, NR1I3, NR2C1, NR2C2, NR2E1, NR2E3, NR2F1, NR2F2, NR2F6, NR3C1, NR3C2, NR4A1, NR4A2, NR4A3, NR5A1, NR5A2, NR6A1,
NRL, OLIG2, OTP, OTX1, OTX2, PATZ1, PAX1, PAX2, PAX3, PAX4, PAX5, PAX6, PAX7, PAX9, PBX1, PBX2, PBX3, PBX4, PDX1, PERM1, PGR, PHB1, PHOX2A, PHOX2B, PITX1,
PITX2, PITX3, PKNOX1, PKNOX2, PML, POGK, POU1F1, POU2AF1, POU2AF2, POU2AF3, POU2F1, POU2F2, POU2F3, POU3F1, POU3F2, POU3F3, POU3F4, POU4F1, POU4F2, POU4F3, POU5F1, POU6F1, POU6F2, PPARA, PPARD,
PPARG, PPARGC1B, PPP1R13L, PRDM7, PRKCQ, PROP1, PROX1, PROX2, PRRX1, PRRX2, PTF1A, PWP1, RARA, RARB, RARG, RAX, RAX2, RB1, RBAK, RBM15, RBM15B, RBPJ, RBPJL, RCOR1, RCOR2,
RCOR3, RECQL5, REL, RELA, RELB, RERE, RFX1, RFX2, RFX3, RFX4, RFX5, RFX6, RFX7, RFX8, RNF14, RNF20, RNF40, RNF6, RORA, RORB, RORC, RUNX1, RUNX1T1, RUNX2, RUNX3,
RXRA, RXRB, RXRG, SAP130, SAP25, SAP30BP, SBNO2, SCMH1, SCML2, SERTAD3, SETD2, SETD7, SFMBT1, SFMBT2, SGF29, SHOX2, SIM1, SIM2, SIN3A, SIN3B, SIX1, SIX2, SIX4, SIX5, SLC2A4RG,
SMAD1, SMAD2, SMAD3, SMAD4, SMAD5, SMAD6, SMAD7, SMAD9, SMARCA4, SMARCA5, SMARCC1, SMARCC2, SNAPC4, SOHLH2, SOX1, SOX17, SOX2, SOX21, SOX3, SP1, SPDEF, SPI1, SPIB, SPIC, SPTY2D1,
SPZ1, SRF, ST18, STAT1, STAT2, STAT4, STAT5A, STAT5B, STAT6, SUB1, SUFU, SUPT4H1, TADA2A, TADA3, TAF15, TAF1A, TAF1B, TAF1C, TAF1D, TAF4, TAF4B, TAF6L, TBR1, TBX1, TBX10,
TBX15, TBX18, TBX19, TBX2, TBX20, TBX21, TBX22, TBX3, TBX4, TBX5, TBX6, TBXT, TCIM, TEAD1, TEAD2, TEAD3, TEAD4, TEF, TERF1, TERF2, TERF2IP, TFAP2A, TFAP2B, TFAP2C, TFAP2D,
TFAP2E, TFDP1, TFDP2, TFE3, TFEB, TFEC, TGFBR1, TGIF1, TGIF2, THAP1, THRA, THRB, TLE1, TLE2, TLE3, TLE4, TLE5, TLE7, TLX1, TLX2, TLX3, TP53, TP63, TP73, TRERF1,
TRIM6, TRIP4, TRPS1, UEVLD, UNCX, USP13, VAX1, VAX2, VDR, VENTX, VGLL2, VGLL3, VGLL4, VSX2, WDR43, XBP1, YBX1, YEATS2, YEATS4, ZBED1, ZFHX2, ZFHX3, ZFHX4, ZFP1, ZFP14,
ZFP28, ZFP30, ZFP37, ZFP69, ZFP69B, ZFP82, ZFP90, ZFP92, ZFX, ZGLP1, ZKSCAN1, ZKSCAN4, ZKSCAN5, ZKSCAN8, ZMYND8, ZNF10, ZNF12, ZNF133, ZNF135, ZNF140, ZNF169, ZNF175, ZNF177, ZNF18, ZNF180,
ZNF181, ZNF182, ZNF184, ZNF189, ZNF197, ZNF202, ZNF205, ZNF212, ZNF213, ZNF227, ZNF23, ZNF235, ZNF248, ZNF25, ZNF250, ZNF251, ZNF26, ZNF263, ZNF268, ZNF274, ZNF283, ZNF287, ZNF3, ZNF300, ZNF304,
ZNF311, ZNF316, ZNF317, ZNF326, ZNF331, ZNF333, ZNF34, ZNF35, ZNF354B, ZNF354C, ZNF382, ZNF383, ZNF398, ZNF404, ZNF41, ZNF423, ZNF432, ZNF436, ZNF445, ZNF45, ZNF454, ZNF461, ZNF470, ZNF471, ZNF473,
ZNF483, ZNF484, ZNF496, ZNF510, ZNF514, ZNF527, ZNF529, ZNF541, ZNF544, ZNF546, ZNF550, ZNF558, ZNF565, ZNF566, ZNF567, ZNF568, ZNF569, ZNF570, ZNF582, ZNF583, ZNF594, ZNF599, ZNF605, ZNF606, ZNF613,
ZNF614, ZNF624, ZNF630, ZNF641, ZNF658, ZNF662, ZNF667, ZNF674, ZNF684, ZNF689, ZNF7, ZNF703, ZNF74, ZNF75D, ZNF76, ZNF773, ZNF777, ZNF782, ZNF783, ZNF786, ZNF79, ZNF792, ZNF793, ZNF8, ZNF81,
ZNF84, ZNF852, ZNF862, ZNF879, ZNF891, ZNF892, ZSCAN25, ZZZ3

Genes annotated directly: involved in, IBA (81):
ZNF280D, ZNF536, ATF7IP, WWC1, ZFAT, NSD2, KMT2E, SPIN4, HCFC2, PRMT1, BRD3, ZNF341, ZFP64, GPBP1L1, A0A287AI91, PRMT2, ACTR5, ZNF114, APBB2, PRMT8, ZNF142, GPBP1, BRD2, ZNF521, ZNF280B,
BNC2, SAP30L, ATF7IP2, DEK, LIN54, THAP7, BRD4, APBB3, DPF2, ZNF664, LOC100154405, GTF3A, YAF2, SPIN1, MLF2, ZNF488, ZNF513, SFPQ, ZBTB48, PBXIP1, PRMT6, PRDM8, POGZ, SAP30, F1RP82,
SNAI3, CARM1, ZNF502, SETD5, SNAI2, ASH1L, AFF4, TESMIN, RYBP, ZUP1, NONO, ZBTB11, SETBP1, PRMT3, SPIN2B, WWC3, ZNF146, PLAG1, SCRT2, A0A480SS62, NFXL1, RBBP4, PSPC1, LOC106509183, PHF10,
PRMT7, ZNF507, A0A8W4FIB7, SCRT1, DAXX, SNAI1

Genes annotated directly: involved in, IEA; IBA (45):
A0A8W4F9T2, A0A8W4F838, LOC100359361, A0A5G2QFV9, LOC102160361, LOC110258874, LOC110259662, ZNF829, F1SCP6, HMGA2, LOC110261311, ZNF649, A0A5G2QTF7, CCAR2, ZNF554, NAB2, VSX1, CCAR1, ZNF711, FOXN4, ZNF2, GON4L, FOXN2, A0A8W4FN54, ZNF584,
MYCBP, ZNF215, SBNO1, HMGA1, A0A5G2R286, LOC100520903, FOXM1, TCFL5, A0A8W4FAQ8, LOC100737756, NFIL3, NAB1, FOXN3, ZNF713, ZNF71, RSF1, LOC100624329, NFILZ, A0A5G2RF71, A0A8D1RWB4

Genes annotated directly: involved in, IBA; IEA (23):
- ACRBP (acrosin binding protein)
- AEBP1 (AE binding protein 1)
- ASCC2 (activating signal cointegrator 1 complex subunit 2)
- BRDT (bromodomain testis associated)
- HCFC1 (host cell factor C1)
- ING5 (inhibitor of growth family member 5)
- KDM5A (lysine demethylase 5A)
- KDM5B (lysine demethylase 5B)
- KDM5C (lysine demethylase 5C)
- KDM5D
- LOC110261288 (uncharacterized LOC110261288)
- MZF1 (myeloid zinc finger 1)
- NSD1 (nuclear receptor binding SET domain protein 1)
- NSD3 (nuclear receptor binding SET domain protein 3)
- RBBP7 (RB binding protein 7, chromatin remodeling factor)
- RPS6KA4 (ribosomal protein S6 kinase A4)
- RPS6KA5 (ribosomal protein S6 kinase A5)
- TAF5L (TATA-box binding protein associated factor 5 like)
- UTP4 (UTP4 small subunit processome component)
- ZBTB38 (zinc finger and BTB domain containing 38)
- ZNF217 (zinc finger protein 217)
- ZNF219 (zinc finger protein 219)
- ZNF516 (zinc finger protein 516)
